supramolecular fiber organization
Xenopus laevis, Gene Ontology annotations

A process that is carried out at the cellular level which results in the assembly, arrangement of constituent parts, or disassembly of a supramolecular fiber, a polymer consisting of an indefinite number of protein or protein complex subunits that have polymerised to form a fiber-shaped structure.

Identifier: GO:0097435
Parent terms: is a cellular component organization
Child terms with annotated genes: actin filament organization (60); microtubule depolymerization (2); myofibril assembly (4); cytoplasmic microtubule organization (10); intermediate filament organization (2); microtubule polymerization (19); amyloid fibril formation (1)
Aspect: biological process
Evidence codes: IEA electronic annotation; ISA sequence alignment

Genes annotated directly (3):
- lmod2.L (leiomodin 2 L homeolog): acts upstream of or within, IEA
- fkbp1a.L (FKBP prolyl isomerase 1A L homeolog): acts upstream of or within, ISA PMID:11341768
- lmod2.S (leiomodin 2 S homeolog): acts upstream of or within, IEA

Further genes annotated to more specific terms (93):
cfl2.S, hook1.S, sfrp5.L, tubg1.S, kif24.L, arpc1a.S, spire1.L, tubgcp3.S, stmn1.L, arpc1b.S, cav1.L, hook2.L, evl.S, clasp1.S, rflna.L, hook3.S, rhof.L, pls1.L, arpc3.S, fmn1.L, tubg1.L, washc1.L, dstn.L, actn1.L, was.L,
hook3.L, tnfaip1.L, fscn1.S, kif19.S, brk1.S, fscn2.L, wasl.S, dctn1.L, fgf13.L, clasp1.L, catip.L, tubgcp4.S, znf207.S, tubgcp4.L, tppp3.S, adprhl1.S, evl.L, tppp3.L, adprhl1.L, gja8.L, was.S, dstn.S, arpc5l.S, tubgcp3.L, spire2.L,
pls3.L, wasl.L, fscn1.L, des.S, cfl2.L, cul3.S, wasll.S, ckap5.S, cfl1.L, arpc5l.L, brk1.L, arpc1b.L, cfl1.S, arpc3.L, rflnb.L, rac1.L, vasp.L, fscn2.S, tubgcp2.L, wasll.L, lcp1.S, ckap5.L, cep192.L, kif2c.L, cul3.L,
tubgcp6.L, phactr1.S, pls1.S, cep126.L, tmsb4x.L, fam171a1.L, actn1.S, rhof.S, rflnb.S, hook1.L, pacsin1.S, arpc2.L, lcp1.L, krt8.S, arpc5.L, rflna.S, spire2.S, spire1.S
